outward rectifier potassium channel activity
Danio rerio, Gene Ontology annotations

Enables the transmembrane transfer of a potassium ion by an outwardly-rectifying voltage-gated channel. An outwardly rectifying current-voltage relation is one where at any given driving force the outward flow of K+ ions exceeds the inward flow for the opposite driving force.

Identifier: GO:0015271
Parent terms: is a voltage-gated potassium channel activity
Child terms with annotated genes: A-type (transient outward) potassium channel activity (3)
Aspect: molecular function
Evidence codes: IBA biological aspect of ancestor; ISS sequence or structural similarity

Genes annotated directly (1):
- pkd2 (polycystic kidney disease 2): enables, ISS

Genes annotated directly: enables, IBA (8):
- kcnk3a (potassium two pore domain channel subfamily K member 3a)
- kcnk10b (potassium two pore domain channel subfamily K member 10b)
- kcnk9 (potassium two pore domain channel subfamily K member 9)
- kcnk20 (potassium channel, subfamily K, member 20)
- kcnk3b (potassium two pore domain channel subfamily K member 3b)
- kcnk1b (potassium two pore domain channel subfamily K member 1b)
- kcnk12l (potassium channel, subfamily K, member 12 like)
- kcnk6 (potassium two pore domain channel subfamily K member 6)

Further genes annotated to more specific terms (3):
kcnd2, kcnd3, kcnd1
